Relations of Homo sapiens CD164 in MSigDB transcription factor motif sets, through Pathway Commons

CD164 has its expression controlled by ARNT; MAX; MYC; SREBF1; YY1.